Organism: Xenopus tropicalis
Source: Gene Ontology annotations
Aspect: cellular component
Evidence codes: IEA electronic annotation

Genes annotated directly: part of, IEA (10):
- ap2a1
- ap4b1
- ap2a2
- ap4m1
- ap1m2
- ap2m1
- ap2b1
- ap1b1
- ap1m1
- ap3m2

Further genes annotated to more specific terms (9):
ap1s1, ap1g1, ap2s1, ston1, ap1g2, aftph, slc18a3, ap1s3, ap1s2

GO term: clathrin adaptor complex
A membrane coat adaptor complex that links clathrin to a membrane.
Identifier: GO:0030131
Parent terms: is a AP-type membrane coat adaptor complex; part of clathrin coat
Child terms with annotated genes: AP-1 adaptor complex (11); AP-2 adaptor complex (7)
